Organism: Saccharomyces cerevisiae S288C
Source: Saccharomyces Genome Database phenotype annotations

Genes whose perturbation gives this phenotype (1):
- YJR142W (uncharacterized protein): null, classical genetics PMID:23834287

Phenotype: resistance to chemicals: decreased (oxythiamine chloride hydrochloride)
Parent terms: is a resistance to chemicals: decreased
